Organism: Macaca mulatta
Source: Gene Ontology annotations
Aspect: cellular component
Evidence codes: IBA biological aspect of ancestor; IEA electronic annotation

Genes annotated directly (3):
- RRP8 (ribosomal RNA processing 8): part of, IBA; IEA
- SIRT1 (sirtuin 1): part of, IEA
- SUV39H1 (SUV39H1 histone lysine methyltransferase): part of, IEA

GO term: eNoSc complex
A chromatin silencing complex that recruits histone-modifying enzymes and upregulates silencing of rDNA in response to glucose starvation.
Identifier: GO:0061773
Synonyms: energy dependent nucleolar silencing complex
Parent terms: is a chromatin silencing complex; part of nucleolus
